central brain primordium (part 3 of 3)
Drosophila melanogaster, Alliance of Genome Resources curated wild-type expression

Primordium of the embryonic central brain in the extended germ band and dorsal closure embryo.

Identifier: FBbt:00005542
Parent terms: is a developing embryonic structure; is a primordium; is a anterior ectoderm derivative; part of extended germ band embryo; part of dorsal closure embryo
Child terms with annotated genes: anterior protocerebral neuromere (1); mushroom body primordium (23); pars intercerebralis primordium (38); protocerebrum primordium (8); procephalic glioblast (3); pars lateralis primordium (2)

Genes expressed here, continued:
- ReepA: (embryonic stage 12, RNA in situ); (embryonic stage 11, RNA in situ)
- Idh3a: (embryonic stage 11, RNA in situ); (embryonic stage 12, RNA in situ)
- CG5641: (embryonic stage 12, RNA in situ); (embryonic stage 11, RNA in situ)
- bi: (embryonic stage 12, RNA in situ); (embryonic stage 10, RNA in situ); 2 more
- CG14937: (embryonic stage 12, RNA in situ); (embryonic stage 11, RNA in situ); 2 more
- BtbVII: (embryonic stage 11, RNA in situ); (embryonic stage 12, RNA in situ)
- odd: (embryonic stage 9, RNA in situ); (embryonic stage 10, RNA in situ)
- hfp (half pint): (embryonic stage 11, RNA in situ); (embryonic stage 12, RNA in situ)
- Nagk: (embryonic stage 11, RNA in situ); (embryonic stage 12, RNA in situ)
- mre11: (embryonic stage 11, RNA in situ); (embryonic stage 12, RNA in situ)
- aus (argus): (embryonic stage 11, RNA in situ); (embryonic stage 12, RNA in situ)
- Mcm2: (embryonic stage 12, RNA in situ); (embryonic stage 11, RNA in situ)
- corto: (embryonic stage 11, RNA in situ); (embryonic stage 9, RNA in situ); 2 more
- sqz: (embryonic stage 12, RNA in situ); (embryonic stage 11, RNA in situ)
- siz: (embryonic stage 10, RNA in situ); (embryonic stage 9, RNA in situ); 2 more
- Ppa: (embryonic stage 10, RNA in situ); (embryonic stage 9, RNA in situ)
- Lis-1: (embryonic stage 12, RNA in situ); (embryonic stage 11, RNA in situ)
- nrv2: (embryonic stage 10, RNA in situ); (embryonic stage 12, RNA in situ); 2 more
- pim: (embryonic stage 12, RNA in situ); (embryonic stage 11, RNA in situ)
- drongo: (embryonic stage 9, RNA in situ); (embryonic stage 10, RNA in situ)
- geminin: (embryonic stage 11, RNA in situ); (embryonic stage 12, RNA in situ)
- CG13287: (embryonic stage 12, RNA in situ); (embryonic stage 11, RNA in situ)
- NimC4: (embryonic stage 11, RNA in situ); (embryonic stage 12, RNA in situ); 2 more
- CG14561: (embryonic stage 11, RNA in situ); (embryonic stage 12, RNA in situ); 2 more
- Boh1: (embryonic stage 11, RNA in situ); (embryonic stage 9, RNA in situ); 2 more
- CG12420: (embryonic stage 11, RNA in situ); (embryonic stage 12, RNA in situ); 2 more
- Klp3A: (embryonic stage 11, RNA in situ); (embryonic stage 12, RNA in situ)
- lolal: (embryonic stage 12, RNA in situ); (embryonic stage 11, RNA in situ)
- dor: (embryonic stage 12, RNA in situ); (embryonic stage 11, RNA in situ); 2 more
- Bap111: (embryonic stage 11, RNA in situ); (embryonic stage 12, RNA in situ)
- metro: (embryonic stage 11, RNA in situ); (embryonic stage 12, RNA in situ)
- Tmx3: (embryonic stage 11, RNA in situ); (embryonic stage 12, RNA in situ)
- Ssrp: (embryonic stage 11, RNA in situ); (embryonic stage 12, RNA in situ)
- dco: (embryonic stage 12, RNA in situ); (embryonic stage 9, RNA in situ); 2 more
- Doc3: (embryonic stage 10, RNA in situ); (embryonic stage 9, RNA in situ)
- cyp33 (cyclophilin-33): (embryonic stage 12, RNA in situ); (embryonic stage 11, RNA in situ)
- rux: (embryonic stage 10, RNA in situ); (embryonic stage 12, RNA in situ); 2 more
- klu: (embryonic stage 11, RNA in situ); (embryonic stage 12, RNA in situ); 2 more
- RfC4: (embryonic stage 9, RNA in situ); (embryonic stage 10, RNA in situ); 2 more
- velo: (embryonic stage 10, RNA in situ); (embryonic stage 9, RNA in situ)
- CG3184: (embryonic stage 12, RNA in situ); (embryonic stage 9, RNA in situ); 2 more
- Tmem214: (embryonic stage 10, RNA in situ); (embryonic stage 9, RNA in situ)
- E(z): (embryonic stage 12, RNA in situ); (embryonic stage 9, RNA in situ); 2 more
- SP555: (embryonic stage 11, RNA in situ); (embryonic stage 12, RNA in situ)
- drl (derailed): (embryonic stage 10, RNA in situ); (embryonic stage 12, RNA in situ); 2 more
- ebd1: (embryonic stage 12, RNA in situ); (embryonic stage 11, RNA in situ)
- Asciz: (embryonic stage 9, RNA in situ); (embryonic stage 11, RNA in situ); 2 more
- frj: (embryonic stage 12, RNA in situ); (embryonic stage 10, RNA in situ); 2 more
- brk: (embryonic stage 11, RNA in situ); (embryonic stage 10, RNA in situ); 2 more
- barr: (embryonic stage 11, RNA in situ); (embryonic stage 12, RNA in situ)
- Prdm13 (PR/SET domain 13): (embryonic stage 11, RNA in situ); (embryonic stage 12, RNA in situ)
- sala: (embryonic stage 9, RNA in situ); (embryonic stage 10, RNA in situ)
- Hacd2: (embryonic stage 11, RNA in situ); (embryonic stage 12, RNA in situ)
- Ada3: (embryonic stage 11, RNA in situ); (embryonic stage 12, RNA in situ)
- Gbs-70E: (embryonic stage 10, RNA in situ); (embryonic stage 12, RNA in situ); 2 more
- Argk1: (embryonic stage 12, RNA in situ); (embryonic stage 11, RNA in situ)
- CycB3: (embryonic stage 11, RNA in situ); (embryonic stage 9, RNA in situ); 2 more
- Hpf1 (Histone PARylation factor 1): (embryonic stage 10, RNA in situ); (embryonic stage 11, RNA in situ); 2 more
- Sirup: (embryonic stage 10, RNA in situ); (embryonic stage 9, RNA in situ); 2 more
- CycA: (embryonic stage 10, RNA in situ); (embryonic stage 9, RNA in situ); 2 more
- Ran: (embryonic stage 12, RNA in situ); (embryonic stage 11, RNA in situ); 2 more
- Dnz1: (embryonic stage 11, RNA in situ); (embryonic stage 12, RNA in situ)
- Prp40: (embryonic stage 11, RNA in situ); (embryonic stage 10, RNA in situ); 2 more
- M1BP: (embryonic stage 12, RNA in situ); (embryonic stage 11, RNA in situ)
- Plap: (embryonic stage 12, RNA in situ); (embryonic stage 11, RNA in situ)
- WRNexo: (embryonic stage 11, RNA in situ); (embryonic stage 10, RNA in situ); 2 more
- CG1416: (embryonic stage 12, RNA in situ); (embryonic stage 11, RNA in situ)
- e(y)3: (embryonic stage 11, RNA in situ); (embryonic stage 12, RNA in situ)
- gt: (embryonic stage 11, RNA in situ); (embryonic stage 12, RNA in situ); 2 more
- CG3430: (embryonic stage 10, RNA in situ); (embryonic stage 11, RNA in situ); 2 more
- Rx: (embryonic stage 10, RNA in situ); (embryonic stage 9, RNA in situ); 2 more
- jbug: (embryonic stage 10, RNA in situ); (embryonic stage 9, RNA in situ)
- Dref: (embryonic stage 11, RNA in situ); (embryonic stage 12, RNA in situ)
- twz: (embryonic stage 11, RNA in situ); (embryonic stage 12, RNA in situ)
- REG (Proteasome regulator gamma): (embryonic stage 10, RNA in situ); (embryonic stage 9, RNA in situ); 2 more
- Set: (embryonic stage 10, RNA in situ); (embryonic stage 11, RNA in situ); 2 more
- dpr20: (embryonic stage 9, RNA in situ); (embryonic stage 12, RNA in situ); 2 more
- RhoBTB: (embryonic stage 12, RNA in situ); (embryonic stage 11, RNA in situ)
- CG8478: (embryonic stage 11, RNA in situ); (embryonic stage 10, RNA in situ); 2 more
- CG17646: (embryonic stage 12, RNA in situ); (embryonic stage 9, RNA in situ); 2 more
- Ptpmeg: (embryonic stage 12, RNA in situ); (embryonic stage 11, RNA in situ); 2 more
- croc: (embryonic stage 9, RNA in situ); (embryonic stage 10, RNA in situ)
- Su(H): (embryonic stage 11, RNA in situ); (embryonic stage 12, RNA in situ)
- Actn: (embryonic stage 11, RNA in situ); (embryonic stage 12, RNA in situ)
- spn-A: (embryonic stage 12, RNA in situ); (embryonic stage 11, RNA in situ)
- fd102C: (embryonic stage 10, RNA in situ); (embryonic stage 9, RNA in situ)
- noc (no ocelli): (embryonic stage 9, RNA in situ); (embryonic stage 10, RNA in situ)
- CG11696: (embryonic stage 10, RNA in situ); (embryonic stage 9, RNA in situ)
- CG11247: (embryonic stage 9, RNA in situ); (embryonic stage 10, RNA in situ); 2 more
- Sgsh: (embryonic stage 12, RNA in situ); (embryonic stage 11, RNA in situ)
- Psa: (embryonic stage 11, RNA in situ); (embryonic stage 12, RNA in situ)
- CG32817: (embryonic stage 11, RNA in situ); (embryonic stage 12, RNA in situ)
- mthl5: (embryonic stage 11, RNA in situ); (embryonic stage 12, RNA in situ); 2 more
- Bgb: (embryonic stage 12, RNA in situ); (embryonic stage 11, RNA in situ)
- edl: (embryonic stage 10, RNA in situ); (embryonic stage 12, RNA in situ); 2 more
- Cap-D2: (embryonic stage 11, RNA in situ); (embryonic stage 12, RNA in situ)
- CG2865: (embryonic stage 11, RNA in situ); (embryonic stage 12, RNA in situ)
- nop5 (nop5): (embryonic stage 9, RNA in situ); (embryonic stage 10, RNA in situ)
- Flacc: (embryonic stage 12, RNA in situ); (embryonic stage 11, RNA in situ)
- cmb: (embryonic stage 11, RNA in situ); (embryonic stage 12, RNA in situ)
- CG5346: (embryonic stage 10, RNA in situ); (embryonic stage 11, RNA in situ); 2 more
- CG8526: (embryonic stage 11, RNA in situ); (embryonic stage 12, RNA in situ)
- Pgant2: (embryonic stage 13, RNA in situ) PMID:16251381; (embryonic stage 12, RNA in situ) PMID:16251381
- CTCF (CTCF): (embryonic stage 12, RNA in situ); (embryonic stage 9, RNA in situ); 2 more
- SMC2 (Structural maintenance of chromosomes 2): (embryonic stage 10, RNA in situ); (embryonic stage 12, RNA in situ); 2 more
- insc: (embryonic stage 9, RNA in situ); (embryonic stage 10, RNA in situ); 2 more
- sob: (embryonic stage 10, RNA in situ); (embryonic stage 9, RNA in situ)
- dpn: (embryonic stage 11, RNA in situ); (embryonic stage 12, RNA in situ); 2 more
- snRNP-U1-C: (embryonic stage 11, RNA in situ); (embryonic stage 12, RNA in situ)
- fs(1)h: (embryonic stage 11, RNA in situ); (embryonic stage 12, RNA in situ)
- repo: (embryonic stage 12, RNA in situ); (embryonic stage 11, RNA in situ)
- elm (ethanol sensitive with low memory): (embryonic stage 11, RNA in situ); (embryonic stage 12, RNA in situ)
- Blimp-1: (embryonic stage 10, RNA in situ); (embryonic stage 9, RNA in situ); 2 more
- RhoGEF4: (embryonic stage 10, RNA in situ); (embryonic stage 9, RNA in situ); 2 more
- trn: (embryonic stage 9, RNA in situ); (embryonic stage 10, RNA in situ); 2 more
- borr: (embryonic stage 12, RNA in situ); (embryonic stage 9, RNA in situ); 2 more
- Pis: (embryonic stage 11, RNA in situ); (embryonic stage 12, RNA in situ)
- CG12708 (uncharacterized protein): (embryonic stage 9, RNA in situ); (embryonic stage 10, RNA in situ); 2 more
- PQBP1: (embryonic stage 12, RNA in situ); (embryonic stage 9, RNA in situ); 2 more
- dlp: (embryonic stage 10, RNA in situ); (embryonic stage 9, RNA in situ); 2 more
- Aps: (embryonic stage 12, RNA in situ); (embryonic stage 11, RNA in situ)
- PolD1: (embryonic stage 11, RNA in situ); (embryonic stage 10, RNA in situ); 2 more
- salm: (embryonic stage 11, RNA in situ); (embryonic stage 12, RNA in situ); 2 more
- CG4854 (uncharacterized protein): (embryonic stage 11, RNA in situ); (embryonic stage 12, RNA in situ)
- Delta: (embryonic stage 12, RNA in situ); (embryonic stage 9, RNA in situ); 2 more
- Adgf-A (Adenosine deaminase-related growth factor A): (embryonic stage 10, RNA in situ); (embryonic stage 9, RNA in situ)
- ATPsyndelta: (embryonic stage 9, RNA in situ); (embryonic stage 10, RNA in situ)
- loqs: (embryonic stage 12, RNA in situ); (embryonic stage 11, RNA in situ)
- dac: (embryonic stage 11, RNA in situ); (embryonic stage 9, RNA in situ); 2 more
- RnrL: (embryonic stage 11, RNA in situ); (embryonic stage 12, RNA in situ)
- Usp7: (embryonic stage 11, RNA in situ); (embryonic stage 12, RNA in situ)
- CG11791: (embryonic stage 9, RNA in situ); (embryonic stage 10, RNA in situ)
- E5 (E5): (embryonic stage 10, RNA in situ); (embryonic stage 9, RNA in situ)
- Sap-r: (embryonic stage 11, RNA in situ); (embryonic stage 9, RNA in situ); 2 more
- BCL7-like (BCL7-like): (embryonic stage 9, RNA in situ); (embryonic stage 10, RNA in situ); 2 more
- D: (embryonic stage 10, RNA in situ); (embryonic stage 9, RNA in situ); 2 more
- Not1: (embryonic stage 12, RNA in situ); (embryonic stage 11, RNA in situ)
- l(2)k09913: (embryonic stage 11, RNA in situ); (embryonic stage 10, RNA in situ); 2 more
- His2Av: (embryonic stage 11, RNA in situ); (embryonic stage 12, RNA in situ)
- tral: (embryonic stage 11, RNA in situ); (embryonic stage 12, RNA in situ)
- Odj: (embryonic stage 11, RNA in situ); (embryonic stage 12, RNA in situ)
- Flo1 (Flotillin 1): (embryonic stage 11, RNA in situ); (embryonic stage 12, RNA in situ)
- ClpP (Caseinolytic protease proteolytic subunit): (embryonic stage 12, RNA in situ); (embryonic stage 10, RNA in situ); 2 more
- feo: (embryonic stage 11, RNA in situ); (embryonic stage 12, RNA in situ)
- Thor: (embryonic stage 12, RNA in situ); (embryonic stage 10, RNA in situ); 2 more
- eIF3b: (embryonic stage 12, RNA in situ); (embryonic stage 11, RNA in situ)
- Trax: (embryonic stage 11, RNA in situ); (embryonic stage 12, RNA in situ)
- CG3176: (embryonic stage 12, RNA in situ); (embryonic stage 11, RNA in situ)
- ZnT41F: (embryonic stage 11, RNA in situ); (embryonic stage 12, RNA in situ)
- pdm2: (embryonic stage 12, RNA in situ); (embryonic stage 9, RNA in situ); 2 more
- Mnt: (embryonic stage 9, RNA in situ); (embryonic stage 11, RNA in situ); 2 more
- mad2: (embryonic stage 10, RNA in situ); (embryonic stage 9, RNA in situ); 2 more
- insv: (embryonic stage 11, RNA in situ); (embryonic stage 12, RNA in situ); 2 more
- Phs: (embryonic stage 12, RNA in situ); (embryonic stage 11, RNA in situ)
- CG7065: (embryonic stage 9, RNA in situ); (embryonic stage 11, RNA in situ); 2 more
- Ts: (embryonic stage 11, RNA in situ); (embryonic stage 12, RNA in situ); 2 more
- TH1: (embryonic stage 11, RNA in situ); (embryonic stage 12, RNA in situ)
- Spc105R: (embryonic stage 10, RNA in situ); (embryonic stage 12, RNA in situ); 2 more
- nclb: (embryonic stage 10, RNA in situ); (embryonic stage 9, RNA in situ)
- Lac: (embryonic stage 12, RNA in situ); (embryonic stage 9, RNA in situ); 2 more
- CG15107: (embryonic stage 11, RNA in situ); (embryonic stage 12, RNA in situ)
- Oli: (embryonic stage 12, RNA in situ); (embryonic stage 11, RNA in situ)
- bin3: (embryonic stage 12, RNA in situ); (embryonic stage 11, RNA in situ)
- Aos1: (embryonic stage 12, RNA in situ); (embryonic stage 11, RNA in situ); 2 more
- ase: (embryonic stage 9, RNA in situ); (embryonic stage 10, RNA in situ); 2 more
- Ptp69D: (embryonic stage 11, RNA in situ); (embryonic stage 12, RNA in situ)
- chrb: (embryonic stage 11, RNA in situ); (embryonic stage 12, RNA in situ)
- Neu2: (embryonic stage 10, RNA in situ); (embryonic stage 11, RNA in situ); 2 more
- Rpn2: (embryonic stage 9, RNA in situ); (embryonic stage 12, RNA in situ); 2 more
- DAAM: (embryonic stage 11, RNA in situ); (embryonic stage 10, RNA in situ); 2 more
- Chrac-14: (embryonic stage 10, RNA in situ); (embryonic stage 9, RNA in situ)
- CG32176 (uncharacterized protein): (embryonic stage 12, RNA in situ); (embryonic stage 11, RNA in situ)
- GstS1: (embryonic stage 9, RNA in situ); (embryonic stage 10, RNA in situ); 2 more
- numb: (embryonic stage 12, RNA in situ); (embryonic stage 11, RNA in situ)
- yin: (embryonic stage 11, RNA in situ); (embryonic stage 12, RNA in situ)
- Hsp83 (Heat shock protein 83): (embryonic stage 10, RNA in situ); (embryonic stage 9, RNA in situ); 2 more
- Rop (Ras opposite): (embryonic stage 11, RNA in situ); (embryonic stage 12, RNA in situ)
- Lmx1a: (embryonic stage 11, RNA in situ); (embryonic stage 12, RNA in situ)
- fkh: (embryonic stage 11, RNA in situ); (embryonic stage 10, RNA in situ); 2 more
- Orc4: (embryonic stage 10, RNA in situ); (embryonic stage 9, RNA in situ); 2 more
- sd: (embryonic stage 12, RNA in situ); (embryonic stage 11, RNA in situ); 2 more
- CG3386: (embryonic stage 11, RNA in situ); (embryonic stage 12, RNA in situ)
- CG5498: (embryonic stage 10, RNA in situ); (embryonic stage 9, RNA in situ); 2 more
- Bap55: (embryonic stage 11, RNA in situ); (embryonic stage 12, RNA in situ)
- Diap1: (embryonic stage 11, RNA in situ); (embryonic stage 12, RNA in situ); 2 more
- jigr1: (embryonic stage 11, RNA in situ); (embryonic stage 10, RNA in situ); 2 more
- CG42342: (embryonic stage 10, RNA in situ); (embryonic stage 9, RNA in situ); 2 more
- CG15141: (embryonic stage 11, RNA in situ); (embryonic stage 12, RNA in situ)
- comt: (embryonic stage 12, RNA in situ); (embryonic stage 11, RNA in situ)
- CG9667: (embryonic stage 12, RNA in situ); (embryonic stage 11, RNA in situ)
- gukh: (embryonic stage 11, RNA in situ); (embryonic stage 9, RNA in situ); 2 more
- CG11456: (embryonic stage 11, RNA in situ); (embryonic stage 12, RNA in situ)
- CG33116: (embryonic stage 9, RNA in situ); (embryonic stage 11, RNA in situ); 2 more
- Vsx1: (embryonic stage 12, RNA in situ); (embryonic stage 11, RNA in situ)
- iPLA2-VIA: (embryonic stage 11, RNA in situ); (embryonic stage 10, RNA in situ); 2 more
- CG42724: (embryonic stage 9, RNA in situ); (embryonic stage 11, RNA in situ); 2 more
- esg: (embryonic stage 9, RNA in situ); (embryonic stage 12, RNA in situ); 2 more
- l(2)05714: (embryonic stage 12, RNA in situ); (embryonic stage 9, RNA in situ); 2 more
- gsb-n: (embryonic stage 11, RNA in situ); (embryonic stage 12, RNA in situ)
- HDAC1: (embryonic stage 11, RNA in situ); (embryonic stage 12, RNA in situ)
- Rga: (embryonic stage 9, RNA in situ); (embryonic stage 10, RNA in situ)
- Sirt4 (Sirtuin 4): (embryonic stage 10, RNA in situ); (embryonic stage 9, RNA in situ)
- SKIP: (embryonic stage 11, RNA in situ); (embryonic stage 12, RNA in situ)
- CycB: (embryonic stage 11, RNA in situ); (embryonic stage 12, RNA in situ); 2 more
- sip2: (embryonic stage 10, RNA in situ); (embryonic stage 9, RNA in situ); 2 more
- Bub3: (embryonic stage 11, RNA in situ); (embryonic stage 12, RNA in situ)
- Orc6: (embryonic stage 10, RNA in situ); (embryonic stage 9, RNA in situ); 2 more
- Spt-I: (embryonic stage 11, RNA in situ); (embryonic stage 12, RNA in situ)
- Sdc: (embryonic stage 9, RNA in situ); (embryonic stage 12, RNA in situ); 2 more
- mago: (embryonic stage 10, RNA in situ); (embryonic stage 12, RNA in situ); 2 more
- Orct2: (embryonic stage 12, RNA in situ); (embryonic stage 10, RNA in situ); 2 more
- CG5359: (embryonic stage 12, RNA in situ); (embryonic stage 11, RNA in situ)
- CG43980: (embryonic stage 10, RNA in situ); (embryonic stage 9, RNA in situ)
- jumu: (embryonic stage 11, RNA in situ); (embryonic stage 12, RNA in situ)
- Slbp: (embryonic stage 12, RNA in situ); (embryonic stage 11, RNA in situ); 2 more
- Elp4: (embryonic stage 11, RNA in situ); (embryonic stage 12, RNA in situ)
- nerfin-1: (embryonic stage 9, RNA in situ); (embryonic stage 10, RNA in situ); 2 more
- sna (snail): (embryonic stage 11, RNA in situ); (embryonic stage 12, RNA in situ); 2 more
- CycE: (embryonic stage 9, RNA in situ); (embryonic stage 10, RNA in situ)
- Nct: (embryonic stage 11, RNA in situ); (embryonic stage 12, RNA in situ)
- CG11755 (uncharacterized protein): (embryonic stage 9, RNA in situ); (embryonic stage 10, RNA in situ)
- Mtl: (embryonic stage 12, RNA in situ); (embryonic stage 11, RNA in situ)
- wnd: (embryonic stage 12, RNA in situ); (embryonic stage 9, RNA in situ); 2 more
- MRG15: (embryonic stage 12, RNA in situ); (embryonic stage 11, RNA in situ)
- E(spl)m7-HLH: (embryonic stage 9, RNA in situ); (embryonic stage 10, RNA in situ)
- Pcl: (embryonic stage 12, RNA in situ); (embryonic stage 11, RNA in situ)
- CG11560: (embryonic stage 12, RNA in situ); (embryonic stage 11, RNA in situ)
- E(spl)mdelta-HLH (Enhancer of split mdelta, helix-loop-helix): (embryonic stage 12, RNA in situ); (embryonic stage 11, RNA in situ); 2 more
- babos: (embryonic stage 12, RNA in situ); (embryonic stage 10, RNA in situ); 2 more
- NetA: (embryonic stage 9, RNA in situ); (embryonic stage 10, RNA in situ); 2 more
- pnt: (embryonic stage 11, RNA in situ); (embryonic stage 9, RNA in situ); 2 more
- CG6329: (embryonic stage 11, RNA in situ); (embryonic stage 12, RNA in situ)
- Tsp42Ee: (embryonic stage 11, RNA in situ); (embryonic stage 12, RNA in situ)
- E(spl)m5-HLH: (embryonic stage 12, RNA in situ); (embryonic stage 9, RNA in situ); 2 more
- Dlip3 (Dorsal interacting protein 3): (embryonic stage 9, RNA in situ); (embryonic stage 11, RNA in situ); 2 more
- RapGAP1: (embryonic stage 12, RNA in situ); (embryonic stage 9, RNA in situ); 2 more
- CG6766: (embryonic stage 12, RNA in situ); (embryonic stage 11, RNA in situ)
- dnk: (embryonic stage 12, RNA in situ); (embryonic stage 11, RNA in situ); 2 more
- CG10479: (embryonic stage 12, RNA in situ); (embryonic stage 10, RNA in situ); 2 more
- Toll-6: (embryonic stage 10, RNA in situ); (embryonic stage 12, RNA in situ); 2 more
- CG15696 (uncharacterized protein): (embryonic stage 10, RNA in situ); (embryonic stage 9, RNA in situ)
- BNIP3: (embryonic stage 9, RNA in situ); (embryonic stage 11, RNA in situ); 2 more
- Nnk: (embryonic stage 11, RNA in situ); (embryonic stage 12, RNA in situ)
- milt: (embryonic stage 11, RNA in situ); (embryonic stage 12, RNA in situ); 2 more
- fzy: (embryonic stage 10, RNA in situ); (embryonic stage 12, RNA in situ); 2 more
- Nup107: (embryonic stage 10, RNA in situ); (embryonic stage 12, RNA in situ); 2 more
- Lim3: (embryonic stage 11, RNA in situ) PMID:15385159
- timeout: (embryonic stage 9, RNA in situ); (embryonic stage 10, RNA in situ); 2 more
- Fkbp39: (embryonic stage 12, RNA in situ); (embryonic stage 11, RNA in situ); 2 more
- lncRNA:roX1: (embryonic stage 11, RNA in situ); (embryonic stage 12, RNA in situ)
- Rsf1: (embryonic stage 12, RNA in situ); (embryonic stage 11, RNA in situ)
- Vha68-1: (embryonic stage 12, RNA in situ); (embryonic stage 11, RNA in situ)
- Mkk4 (MAP kinase kinase 4): (embryonic stage 11, RNA in situ); (embryonic stage 12, RNA in situ)
- Smg5: (embryonic stage 12, RNA in situ); (embryonic stage 11, RNA in situ)
- CG17786: (embryonic stage 10, RNA in situ); (embryonic stage 12, RNA in situ); 2 more
- Arf6: (embryonic stage 11, RNA in situ); (embryonic stage 12, RNA in situ)
- Hmx: (embryonic stage 9, RNA in situ); (embryonic stage 12, RNA in situ); 2 more
- bsh: (embryonic stage 11, RNA in situ); (embryonic stage 12, RNA in situ)
- CG42748: (embryonic stage 12, RNA in situ); (embryonic stage 11, RNA in situ)
- exex: (embryonic stage 12, RNA in situ); (embryonic stage 11, RNA in situ)
- Fas1: (embryonic stage 9, RNA in situ); (embryonic stage 11, RNA in situ); 2 more
- Mgat2: (embryonic stage 11, RNA in situ); (embryonic stage 12, RNA in situ)
- smg: (embryonic stage 9, RNA in situ); (embryonic stage 11, RNA in situ); 2 more
- cathD: (embryonic stage 10, RNA in situ); (embryonic stage 11, RNA in situ); 2 more
- hig: (embryonic stage 11, RNA in situ); (embryonic stage 12, RNA in situ); 2 more
- Vav (Vav guanine nucleotide exchange factor): (embryonic stage 11, RNA in situ); (embryonic stage 12, RNA in situ)
- sn: (embryonic stage 11, RNA in situ); (embryonic stage 12, RNA in situ); 2 more
- CG7457: (embryonic stage 12, RNA in situ); (embryonic stage 10, RNA in situ); 2 more
- CG7071: (embryonic stage 11, RNA in situ); (embryonic stage 12, RNA in situ)
- Arl6IP1: (embryonic stage 11, RNA in situ); (embryonic stage 12, RNA in situ)
- mor: (embryonic stage 9, RNA in situ); (embryonic stage 10, RNA in situ); 2 more
- Deaf1: (embryonic stage 11, RNA in situ); (embryonic stage 12, RNA in situ)
- Rbf: (embryonic stage 11, RNA in situ); (embryonic stage 10, RNA in situ); 2 more
- uzip: (embryonic stage 12, RNA in situ); (embryonic stage 11, RNA in situ)
- MED15 (Mediator complex subunit 15): (embryonic stage 11, RNA in situ); (embryonic stage 12, RNA in situ)
- Ptp61F: (embryonic stage 9, RNA in situ); (embryonic stage 11, RNA in situ); 2 more
- nvy: (embryonic stage 12, RNA in situ); (embryonic stage 11, RNA in situ)
- AP-2alpha: (embryonic stage 11, RNA in situ); (embryonic stage 12, RNA in situ)
- in: (embryonic stage 12, RNA in situ); (embryonic stage 10, RNA in situ); 2 more
- Awh: (embryonic stage 11, RNA in situ); (embryonic stage 9, RNA in situ); 2 more
- RhoGEF3 (Rho guanine nucleotide exchange factor 3): (embryonic stage 9, RNA in situ); (embryonic stage 10, RNA in situ); 2 more
- lok: (embryonic stage 10, RNA in situ); (embryonic stage 12, RNA in situ); 2 more
- dUTPase: (embryonic stage 11, RNA in situ); (embryonic stage 12, RNA in situ)
- CG42232: (embryonic stage 10, RNA in situ); (embryonic stage 12, RNA in situ); 2 more
- CG11122: (embryonic stage 11, RNA in situ); (embryonic stage 12, RNA in situ)
- HGTX: (embryonic stage 10, RNA in situ); (embryonic stage 9, RNA in situ)
- Cip4: (embryonic stage 11, RNA in situ); (embryonic stage 12, RNA in situ)
- Nmt: (embryonic stage 11, RNA in situ); (embryonic stage 12, RNA in situ)
- Fas3: (embryonic stage 12, RNA in situ); (embryonic stage 11, RNA in situ)
- vnd: (embryonic stage 10, RNA in situ); (embryonic stage 9, RNA in situ); 2 more
- Doc2: (embryonic stage 10, RNA in situ); (embryonic stage 9, RNA in situ)
- oc: (embryonic stage 12, RNA in situ); (embryonic stage 11, RNA in situ); 2 more
- MED17: (embryonic stage 9, RNA in situ); (embryonic stage 11, RNA in situ); 2 more
- Dus2 (Dihydrouridine synthase 2): (embryonic stage 11, RNA in situ); (embryonic stage 10, RNA in situ); 2 more
- Lipt2: (embryonic stage 11, RNA in situ); (embryonic stage 9, RNA in situ); 2 more
- Mcm7: (embryonic stage 12, RNA in situ); (embryonic stage 11, RNA in situ)
- CG3198: (embryonic stage 12, RNA in situ); (embryonic stage 11, RNA in situ)

Further genes annotated to more specific terms (14):
CG13305, CG18599, CG4476, dsf, Ets21C, Fas2, gcm, Ilp1, moi, mub, sim, so, Sox102F, Tgs1
